Gene list: pharyngeal pumping variant WBPhenotype:0000634
Species: Caenorhabditis elegans
Database: WormEnrichr library Phenotypes WormBase 2018
Set type: genes associated with a phenotype

Genes (29):
unc-31 homt-1 eat-4 unc-2 unc-26 unc-11 cox-5B unc-90 unc-103 odd-1 snt-1 unc-36 eat-2 C07D8.6 tnt-3 unc-10 pat-12 deb-1 eat-8 unc-13 unc-105 eat-1 unc-57 unc-112 lat-1
odd-2 mps-1 mir-4932 smn-1
